Organism: Homo sapiens
Source: Human Phenotype Ontology gene annotations

Genes with this phenotype in their diseases (36):
- ATL1 (atlastin GTPase 1): Hereditary sensory and autonomic neuropathy type 1 (ORPHA:36386, frequent)
- ATL3 (atlastin GTPase 3): Hereditary sensory and autonomic neuropathy type 1 (ORPHA:36386, frequent)
- ATXN7L3 (ataxin 7 like 3): Harel-Tora neurodevelopmental syndrome (OMIM:621377, 1/1)
- CACNA2D1 (calcium voltage-gated channel auxiliary subunit alpha2delta 1): developmental and epileptic encephalopathy 110 (OMIM:620149, 2/2)
- CLTCL1 (clathrin heavy chain like 1): Congenital insensitivity to pain with severe intellectual disability (ORPHA:453510, frequent)
- DDHD1 (DDHD domain containing 1): Autosomal recessive spastic paraplegia type 28 (ORPHA:101008, frequent)
- DEAF1 (DEAF1 transcription factor): intellectual disability, autosomal dominant 24 (OMIM:615828, 3/4)
- DNM1L (dynamin 1L): encephalopathy, lethal, due to defective mitochondrial peroxisomal fission 1 (OMIM:614388, 1/1)
- DST (dystonin): lethal congenital contracture syndrome 12 (OMIM:621511, 1/1)
- EBF3 (EBF transcription factor 3): hypotonia, ataxia, and delayed development syndrome (OMIM:617330, 2/3)
- FLVCR1 (FLVCR choline and heme transporter 1): neurodevelopmental disorder with microcephaly, absent speech, and hypotonia (OMIM:621060, 1/1)
- GRIA3 (glutamate ionotropic receptor AMPA type subunit 3): X-linked intellectual disability due to GRIA3 mutations (ORPHA:364028, occasional)
- HDAC4 (histone deacetylase 4): 2q37 microdeletion syndrome (OMIM:600430)
- IARS2 (isoleucyl-tRNA synthetase 2, mitochondrial): cataract-growth hormone deficiency-sensory neuropathy-sensorineural hearing loss-skeletal dysplasia syndrome (OMIM:616007, 1/1)
- KDM5C (lysine demethylase 5C): intellectual developmental disorder, X-linked, syndromic, Claes-Jensen type (OMIM:300534, 2/20)
- LRRC7 (leucine rich repeat containing 7): autosomal dominant intellectual developmental disorder 77 (OMIM:621415, 2/2)
- MECP2 (methyl-CpG binding protein 2): intellectual developmental disorder, X-linked, syndromic, Lubs type (OMIM:300260, 3/9)
- MPV17 (mitochondrial inner membrane protein MPV17): mitochondrial DNA depletion syndrome 6 (hepatocerebral type) (OMIM:256810)
- NGF (nerve growth factor): Hereditary sensory and autonomic neuropathy type 5 (ORPHA:64752, frequent); hereditary sensory and autonomic neuropathy type 5 (OMIM:608654, 3/3)
- NGLY1 (N-glycanase 1): congenital disorder of deglycosylation 1 (OMIM:615273, 2/2)
- NTRK1 (neurotrophic receptor tyrosine kinase 1): Hereditary sensory and autonomic neuropathy type 5 (ORPHA:64752, frequent); Hereditary sensory and autonomic neuropathy type 4 (ORPHA:642, very frequent); hereditary sensory and autonomic neuropathy type 4 (OMIM:256800, 14/14)
- PRDM12 (PR/SET domain 12): congenital insensitivity to pain-hypohidrosis syndrome (OMIM:616488, 21/21)
- RAI1 (retinoic acid induced 1): Smith-Magenis syndrome (OMIM:182290, 8/16)
- RFX7 (regulatory factor X7): intellectual developmental disorder, autosomal dominant 71, with behavioral abnormalities (OMIM:620330, 2/11)
- SCN11A (sodium voltage-gated channel alpha subunit 11): hereditary sensory and autonomic neuropathy type 7 (OMIM:615548, 2/2)
- SCN9A (sodium voltage-gated channel alpha subunit 9): channelopathy-associated congenital insensitivity to pain, autosomal recessive (OMIM:243000, 15/15)
- SNUPN (snurportin 1): muscular dystrophy, limb-girdle, autosomal recessive 29 (OMIM:620793, 3/14)
- SPTLC1 (serine palmitoyltransferase long chain base subunit 1): Hereditary sensory and autonomic neuropathy type 1 (ORPHA:36386, frequent)
- SPTLC2 (serine palmitoyltransferase long chain base subunit 2): Hereditary sensory and autonomic neuropathy type 1 (ORPHA:36386, frequent)
- TCP1 (t-complex 1): intellectual developmental disorder with polymicrogyria and seizures (OMIM:621021, 1/1)
- TDP1 (tyrosyl-DNA phosphodiesterase 1): Spinocerebellar ataxia with axonal neuropathy type 1 (ORPHA:94124, frequent)
- TMEM218 (transmembrane protein 218): Joubert syndrome 39 (OMIM:619562, 1/4)
- TRIO (trio Rho guanine nucleotide exchange factor): intellectual developmental disorder, autosomal dominant 63, with macrocephaly (OMIM:618825, 1/8); intellectual developmental disorder, autosomal dominant 44, with microcephaly (OMIM:617061, 2/10)
- TRPM3 (transient receptor potential cation channel subfamily M member 3): neurodevelopmental disorder with hypotonia, dysmorphic facies, and skeletal anomalies, with or without seizures (OMIM:620224, 1/3)
- UNC13A (unc-13 homolog A): neurodevelopmental disorder with speech delay, movement abnormalities, and seizures (OMIM:621456, 1/1)
- ZFHX2 (zinc finger homeobox 2): indifference to pain, congenital, autosomal dominant (OMIM:147430, 6/6)

Phenotype: Pain insensitivity
Inability to perceive painful stimuli.
Identifier: HP:0007021
Synonyms: Absence of pain sensation
Parent terms: is a Impaired pain sensation
